Organism: Homo sapiens
Source: Rat Genome Database disease ontology annotations
Evidence codes: EXP inferred from experiment; IAGP association of genotype and phenotype

Genes annotated directly (1):
- PRSS12 (serine protease 12): EXP from CTD; IAGP from ClinVar; IAGP from OMIM; 3 more

Disease: autosomal recessive intellectual developmental disorder 1
An autosomal recessive intellectual developmental disorder that has material basis in homozygous mutation in the gene encoding neurotrypsin (PRSS12) on chromosome 4q25.
Identifier: DOID:0081177
Synonyms: intellectual disability, autosomal recessive 1; mental retardation, autosomal recessive 1; MRT1
Parent terms: is a autosomal recessive intellectual developmental disorder
